Organism: Homo sapiens
Source: Harmonizome
Chemical-gene interactions curated from literature

NSC 652287: MDM2, TP53
7-hydroxycoumarin glucuronide: UGT2B15
xanthoangelol: CASP3
2,6-xylenol: CA1, CA2, SCN4A
Epitestosterone: ALPP, AR
  An androstanoid that is the C-17 epimer of testosterone. (Chemical Entities of Biological Interest Ontology, CHEBI_42534)
Estramustine: BCL2, KRT18
Bretylium Tosylate: SLC22A2
  The tosylate salt of bretylium. It blocks noradrenaline release from the peripheral sympathetic nervous system, and is used in emergency medicine, cardiology, and other specialties for the acute management of ventricular tachycardia and ventricular fibrillation. (Chemical Entities of Biological Interest Ontology, CHEBI_3173)
Butadienes: MMP9
Morpholines: AKT1, BECN1, PARP1
  Any compound containing morpholine as part of its structure. (Chemical Entities of Biological Interest Ontology, CHEBI_38785)
Castor Oil: PAFAH1B1
4-chloro-2-cresol: AR
indacrinone: CYP1A2
Rabeprazole: CYP1A1, CYP2C19, POMC, SLC18A2, SLC22A2
  A sulfoxide that has formula C18H21N3O3S. (Chemical Entities of Biological Interest Ontology, CHEBI_8768)
sodium chlorate: CCL2, CCR2, FGF10, MAPK1, MAPK3, SLC5A5
  An inorganic sodium salt that has chlorate as the counter-ion. An oxidising agent, it is used for bleaching paper and as a herbicide. It is also used in the manufacture of dyes, explosives and matches. (Chemical Entities of Biological Interest Ontology, CHEBI_65242)
cepharanthine: ABCB1
  An isoquinoline that has formula C37H38N2O6. (Chemical Entities of Biological Interest Ontology, CHEBI_3546)
cyclopamine: CCNE1, GLI1, MKI67, PTCH1, SHH, SMO
  A piperidine that has formula C27H41NO2. (Chemical Entities of Biological Interest Ontology, CHEBI_4021)
dalcetrapib: NR1I3
sodium thiocyanate: SLC5A5
  An organic sodium salt which is the monosodium salt of thiocyanic acid. (Chemical Entities of Biological Interest Ontology, CHEBI_30952)
diallyl phthalate: AR
nemonapride: DRD2
  A racemate composed of (2S,3S)- and (2R,3R)-enantiomers of nemonapride. Highly potent dopamine D2-like receptor antagonist; selective over D1-like receptors (Ki values are 0.1 and 740 nM for D2-like and D1-like receptors respectively). Also potent 5-HT1A receptor agonist (IC50 = 34 nM) and has affinity for sigma receptors. (Chemical Entities of Biological Interest Ontology, CHEBI_31899)
efaroxan: NISCH
MLN 8237: AURKA, AURKB, PARP1
oxybenzone: AR, ESR1, ESR2, PGR
  A hydroxybenzophenone that is benzophenone which is substituted at the 2- and 4-positions of one of the benzene rings by hydroxy and methoxy groups respectively. (Chemical Entities of Biological Interest Ontology, CHEBI_34283)
tenidap: ALOX5, SLC26A3
  A thiophene that has formula C14H9ClN2O3S. (Chemical Entities of Biological Interest Ontology, CHEBI_35847)
Lithium Carbonate: ALAD, PLA2G4A, PTH
  A carbonate salt that has formula CO3.2Li. (Chemical Entities of Biological Interest Ontology, CHEBI_6504)
2,4-xylidine: MPO
1-naphthaldehyde: AR
  A naphthaldehyde with a formyl group at position 1. (Chemical Entities of Biological Interest Ontology, CHEBI_52367)
furafylline: AHR, CYP1A1, CYP1A2, CYP2C19, CYP2E1
indoxyl acetate: AHR
haloperidol decanoate: PRL

Collection: CTD Gene-Chemical Interactions
